Organism: Macaca mulatta
Source: Gene Ontology annotations
Aspect: molecular function
Evidence codes: IEA electronic annotation

Genes annotated directly (2):
- SLC25A23 (solute carrier family 25 member 23): enables, IEA
- SLC25A24 (solute carrier family 25 member 24): enables, IEA

Further genes annotated to more specific terms (22):
LRRC8A, SLC25A52, SLC25A43, SLC46A2, SLC25A17, SLC25A31, SLC19A1, LOC719811, SLC25A5, SLC25A53, ANKH, SLC25A25, SLC25A41, SLC25A51, SLC35B2, LOC695041, SLC35B3, WARS1, SLC25A42, SLC17A9, PANX1, SLC25A4

GO term: adenine nucleotide transmembrane transporter activity
Enables the transfer of adenine nucleotides (AMP, ADP, and ATP) from one side of a membrane to the other.
Identifier: GO:0000295
Parent terms: is a purine nucleotide transmembrane transporter activity
Child terms with annotated genes: ATP transmembrane transporter activity (15); ADP transmembrane transporter activity (11); 3'-phosphoadenosine 5'-phosphosulfate transmembrane transporter activity (2); NAD transmembrane transporter activity (5); AMP transmembrane transporter activity (2); cyclic-GMP-AMP transmembrane transporter activity (3)
